BCAR4 (breast cancer anti-estrogen resistance 4)
Homo sapiens, LncTarD

Positively regulated targets (9):
- CDH1 (cadherin 1): Non-small cell lung cancer, epithelial to mesenchymal transition(+);cell invasion(+);cell metastasis(+); PMID 28537678
- CDH2 (cadherin 2): Non-small cell lung cancer, epithelial to mesenchymal transition(+);cell invasion(+);cell metastasis(+); PMID 28537678
- EGFR (epidermal growth factor receptor): Malignant glioma, PI3K/AKT signaling pathway(+);cell proliferation(+); PMID 31173355
- ERBB2 (erb-b2 receptor tyrosine kinase 2): Breast cancer, chemosensitivity(+);cell proliferation(+); PMID 26317614
- ERBB3 (erb-b2 receptor tyrosine kinase 3): Breast cancer, chemosensitivity(+);cell proliferation(+); PMID 26317614
- GLI2 (GLI family zinc finger 2): Osteosarcoma, transcriptional regulation, cancer progression(+); Breast cancer, histone modification, cell metastasis(-); PMID 27460090, 25416949
- MTOR (mechanistic target of rapamycin kinase): Chondrosarcoma, epigenetic regulation, cell proliferation(+);cell migration(+);mTOR signaling pathway(+); PMID 28399646
- TLX1 (T cell leukemia homeobox 1): Urinary bladder cancer, ceRNA(miR-644a), cell proliferation(+);cell migration(+);cell invasion(+); PMID 32273720
- WNT7A (Wnt family member 7A): Urinary bladder cancer, ceRNA(miR-370-3p), cell proliferation(+);apoptosis process(-);WNT/beta-catenin signaling pathway(+); PMID 31894304

Negatively regulated targets (1):
- VIM (vimentin): Non-small cell lung cancer, epithelial to mesenchymal transition(+);cell invasion(+);cell metastasis(+); PMID 28537678

Targets, other relation (2):
- PPP1R10 (protein phosphatase 1 regulatory subunit 10): Breast cancer, interact with protein, cell metastasis(-); PMID 25416949
- SNIP1 (Smad nuclear interacting protein 1): Breast cancer, interact with protein, cell metastasis(-); PMID 25416949
